# semaphorin receptor complex

Organism: Homo sapiens
Source: Gene Ontology annotations
Aspect: cellular component
Evidence codes: IBA biological aspect of ancestor; IDA direct assay; IEA electronic annotation; ISS sequence or structural similarity; NAS non-traceable author statement; TAS traceable author statement

A stable binary complex of a semaphorin and a plexin, together forming a functional semaphorin receptor.

Genes annotated directly (10):
- TREM2 (triggering receptor expressed on myeloid cells 2): part of, ISS
- SEMA4D (semaphorin 4D): part of, ISS (occurs in osteoblast); IEA
- PLXNA1 (plexin A1): part of, TAS PMID:19909241; ISS; IBA; IEA
- NRP1 (neuropilin 1): part of, NAS PMID:19909241
- NRP2 (neuropilin 2): part of, NAS PMID:19909241
- PLXNA2 (plexin A2): part of, TAS PMID:19909241; IBA
- PLXNB1 (plexin B1): part of, IDA PMID:19843518; TAS PMID:19909241; ISS (occurs in osteoblast); IBA; 1 more
- ERBB2 (erb-b2 receptor tyrosine kinase 2): part of, ISS (occurs in osteoblast); IEA
- PLXNA4 (plexin A4): part of, TAS PMID:19909241; IBA
- PLXNA3 (plexin A3): part of, TAS PMID:19909241; IBA

Genes annotated directly: part of, IBA (4):
PLXNB2, PLXNB3, PLXNC1, PLXND1

Identifier: GO:0002116
Synonyms: plexin-neurophilin complex
Parent terms: is a signaling receptor complex
